Organism: Gallus gallus
Source: miEAA, miRBase Seed family mature

microRNAs (1):
gga-miR-1808

microRNA set: UUGUUGG
